Organism: Drosophila melanogaster
Source: Gene Ontology annotations
Aspect: molecular function
Evidence codes: IDA direct assay; IEA electronic annotation

Genes annotated directly (2):
- Ser (Serrate): enables, IDA PMID:20176925; IEA
- Delta (delta): enables, IDA PMID:20176925; IEA

GO term: glycosphingolipid binding
Binding to glycosphingolipid, a compound with residues of sphingoid and at least one monosaccharide.
Identifier: GO:0043208
Parent terms: is a sphingolipid binding; is a glycolipid binding
